Set: Hypoglycemic coma
Species: Homo sapiens
Database: Enrichr library DisGeNET
Set type: genes associated with a disease
Resource: https://www.disgenet.org

Genes (12):
AKT2, HADH, ABCC8, ETFDH, PRODH, INSR, NFKB2, SLC16A1, ETFA, ETFB, GLUD1, GCK
